I6 neuron
Caenorhabditis elegans, Alliance of Genome Resources curated wild-type expression

Neuron class of one pharyngeal interneuron, posterior sensory.

Identifier: WBbt:0004739
Parent terms: is a pharyngeal interneuron; part of terminal bulb

Genes expressed here (34):
- ceh-74 (Homeobox domain-containing protein): (L4 larva Ce, in situ reporter) PMID:32814896
- ceh-41 (Homeobox domain-containing protein): (L4 larva Ce, in situ reporter) PMID:32814896
- ser-7 (G-protein coupled receptors family 1 profile domain-containing protein): (Nematoda Life Stage, in situ reporter) PMID:16204223
- ceh-82 (Homeobox domain-containing protein): (L4 larva Ce, in situ reporter) PMID:32814896
- gpa-1 (Guanine nucleotide-binding protein alpha-1 subunit): (Nematoda Life Stage, in situ reporter) PMID:33378642
- ncr-1 (NPC intracellular cholesterol transporter 1 homolog 1): (Nematoda Life Stage, in situ reporter) PMID:15509773
- ceh-89 (Homeodomain-only protein): (L4 larva Ce, expression assay) PMID:32814896
- ceh-38 (Homeobox protein ceh-38;One cut domain family member): (L4 larva Ce, in situ reporter) PMID:32814896
- mir-234 (ncRNA): (adult Ce, in situ reporter) PMID:31200102; (larva Ce, in situ reporter) PMID:31200102; 2 more
- unc-9 (Innexin;Innexin unc-9): (Nematoda Life Stage, in situ reporter) PMID:19621339
- ceh-39 (Homeobox protein ceh-39): (L4 larva Ce, in situ reporter) PMID:32814896
- alr-1 (Homeobox ARX homolog alr-1): (Nematoda Life Stage, in situ reporter) PMID:16055504; (L4 larva Ce, in situ reporter) PMID:32814896
- ceh-34 (Homeobox protein ceh-34): (L4 larva Ce, in situ reporter) PMID:32814896; (Nematoda Life Stage, in situ reporter) PMID:20713707
- nlp-3 (Neuropeptide-Like Protein): (Nematoda Life Stage, in situ reporter) PMID:11717458
- egl-36 (Potassium voltage-gated channel protein egl-36): (Nematoda Life Stage, in situ reporter) PMID:9247271
- ceh-27 (Homeobox domain-containing protein): (L4 larva Ce, in situ reporter) PMID:32814896
- ceh-58 (Homeobox domain-containing protein): (L4 larva Ce, expression assay) PMID:32814896
- irx-1 (Putative iroquois-class homeodomain protein irx-1): (L4 larva Ce, in situ reporter) PMID:32814896
- glr-7 (GLutamate Receptor family (AMPA)): (Nematoda Life Stage, in situ reporter) PMID:11222641
- eat-4 (Major facilitator superfamily (MFS) profile domain-containing protein;putative vesicular glutamate transporter eat-4): (Nematoda Life Stage, in situ reporter) PMID:28238659
- F41C3.8 (MARVEL domain-containing protein): (Nematoda Life Stage, in situ reporter) PMID:11997343
- glr-8 (Ionotropic glutamate receptor L-glutamate and glycine-binding domain-containing protein): (Nematoda Life Stage, in situ reporter) PMID:33378642; (Nematoda Life Stage, in situ reporter) PMID:11222641
- ceh-44 (Homeobox protein cut-like ceh-44): (L4 larva Ce, expression assay) PMID:32814896
- frpr-18 (FMRFamide peptide receptor frpr-18): (Nematoda Life Stage, in situ reporter) PMID:27585848
- flp-4 (FMRF-Like Peptide): (Nematoda Life Stage, in situ reporter) PMID:15236235
- ceh-100 (Homeobox domain-containing protein): (L4 larva Ce, expression assay) PMID:32814896
- ric-19 (Resistance to inhibitors of cholinesterase protein 19): (Nematoda Life Stage, in situ reporter) PMID:11029035
- unc-47 (Vesicular GABA transporter): (Nematoda Life Stage, in situ reporter) PMID:27740909
- exc-7 (RRM domain-containing protein): (newly molted young adult hermaphrodite Ce, expression assay) PMID:32550450
- ceh-21 (Homeobox protein ceh-21): (L4 larva Ce, in situ reporter) PMID:32814896
- ceh-30 (Homeobox protein ceh-30): (L4 larva Ce, in situ reporter) PMID:32814896
- ceh-48 (One cut domain family member): (L4 larva Ce, in situ reporter) PMID:32814896
- spp-12 (Saposin B-type domain-containing protein): (Nematoda Life Stage, in situ reporter) PMID:22519640
- ceh-88 (Homeobox domain-containing protein): (L4 larva Ce, in situ reporter) PMID:32814896
